Organism: Xenopus laevis
Source: Alliance of Genome Resources disease annotations
Evidence codes: IEA electronic annotation

Associated genes (1):
- alkbh8.S (alkB homolog 8, tRNA methyltransferase S homeolog): implicated via orthology, IEA based on ALKBH8 (Hsa)

Disease: autosomal recessive intellectual developmental disorder 71
An autosomal recessive intellectual developmental disorder that has material basis in homozygous mutation in the ALKBH8 gene on chromosome 11q22.
Identifier: DOID:0081232
Synonyms: ALKBH8-RELATED CONDITION; autosomal recessive mental retardation 71; MRT71
Parent terms: is a autosomal recessive intellectual developmental disorder
